# mesenchymal stem cell maintenance involved in nephron morphogenesis (GO:0072038)

Organism: Homo sapiens
Source: miEAA, GO Annotations indirect mature

microRNAs (1):
- hsa-miR-181b-5p
